Organism: Homo sapiens
Source: Enrichr library Rummagene signatures
Set type: gene sets mined from supplementary tables of open-access papers
Resource: https://rummagene.com/

Labelled up (12):
- CLIC6 (CLIC family member 6)
- CSF3 (colony stimulating factor 3)
- DDIT4 (DNA damage inducible transcript 4)
- DDIT4L (DNA damage inducible transcript 4 like)
- GSDMA (gasdermin A)
- MMP10 (matrix metallopeptidase 10)
- MMP13 (matrix metallopeptidase 13)
- MMP16 (matrix metallopeptidase 16)
- MMP9 (matrix metallopeptidase 9)
- PRSS27 (serine protease 27)
- RECK (reversion inducing cysteine rich protein with kazal motifs)
- TCIM (transcriptional and immune response regulator)

Gene set: PMC7386311-mmc2.xlsx-UP Gene interactions-Gene 2
Study: PMC7386311
